# regulation of cytoplasmic translational initiation in response to stress

Organism: Gallus gallus
Source: Gene Ontology annotations
Aspect: biological process
Evidence codes: IEA electronic annotation

Modulation of the frequency, rate or extent of cytoplasmic translational initiation as a result of a stimulus indicating the organism is under stress. The stress is usually, but not necessarily, exogenous (e.g. temperature, humidity, ionizing radiation).

Genes annotated directly (1):
- IMPACT (impact RWD domain protein): involved in, IEA

Identifier: GO:1990611
Parent terms: is a regulation of translational initiation in response to stress; is a regulation of cytoplasmic translational initiation; is a regulation of cytoplasmic translation in response to stress
